Curated Gene Ontology annotations of one organism
Evidence codes: EXP inferred from experiment; IDA direct assay; IEP expression pattern; IMP mutant phenotype

acyltransferase activity (molecular function, GO:0016746)
- GLIP (GDSL lipase): enables, IMP PMID:22385412

aldehyde dehydrogenase (NAD+) activity (molecular function, GO:0004029)
- ALDH1 (Aldehyde dehydrogenase 1): enables, IDA PMID:29122986

aldehyde dehydrogenase (NADP+) activity (molecular function, GO:0033721)
- ALDH1: enables, EXP PMID:29122986

chrysanthemyl diphosphate synthase activity (molecular function, GO:0033849)
- CDS (Bifunctional chrysanthemol synthase, chloroplastic): enables, IDA PMID:11287653; enables, IDA PMID:25378387

hydrolase activity, acting on ester bonds (molecular function, GO:0016788)
- GLIP: enables, IMP PMID:22385412

magnesium ion binding (molecular function, GO:0000287)
- CDS: enables, IDA PMID:11287653

perillyl-alcohol dehydrogenase (NAD+) activity (molecular function, GO:0018457)
- ADH2 (Alcohol dehydrogenase 2): enables, EXP PMID:29122986

serine O-acyltransferase activity (molecular function, GO:0016412)
- GLIP: enables, IMP PMID:22385412

chloroplast (cellular component, GO:0009507)
- CDS: located in, IDA PMID:25378387

extracellular region (cellular component, GO:0005576)
- GLIP: located in, IDA PMID:22385412

isoprenoid biosynthetic process (biological process, GO:0008299)
- GLIP: involved in, IDA PMID:22385412
- ALDH1: involved in, IDA PMID:29122986
- ADH2: involved in, IDA PMID:29122986
- CDS: involved in, IDA PMID:25378387
- LOX1 (Lipoxygenase 1, chloroplastic): involved in, IDA PMID:23893337

response to wounding (biological process, GO:0009611)
- GLIP: involved in, IEP PMID:22385412

Organism: Tanacetum cinerariifolium
